# glutathione-disulfide reductase (NADPH) activity

Organism: Macaca mulatta
Source: Gene Ontology annotations
Aspect: molecular function
Evidence codes: IBA biological aspect of ancestor; IEA electronic annotation

Catalysis of the reaction: 2 glutathione + NADP+ = glutathione disulfide + NADPH + H+.

Genes annotated directly (2):
- GSR (glutathione-disulfide reductase): enables, IBA; IEA
- TXNRD3 (thioredoxin reductase 3): enables, IBA

Identifier: GO:0004362
Synonyms: glutathione reductase activity; glutathione-disulfide reductase (NADP) activity; glutathione-disulfide reductase activity; glutathione-disulphide reductase activity
Parent terms: is a glutathione disulfide oxidoreductase activity; is a antioxidant activity; is a oxidoreductase activity, acting on a sulfur group of donors, NAD(P) as acceptor
